Phenotype: mitochondrial crista junction
Species: Drosophila melanogaster
Database: FlyBase phenotype annotations (phenotypic class, or the anatomical structure affected)

Genes whose perturbation gives this phenotype (2):
- Pink1 (PTEN-induced putative kinase 1): Pink1<5> (third instar larval stage) PMID:29456190
- Mitofilin (mitofilin): Mitofilin<LL02849> (third instar larval stage) PMID:28904209; Mitofilin<LL02849> (third instar larval stage) PMID:29456190
